Gene set: regulation of nucleic acid-templated transcription (GO:1903506)
Species: Danio rerio
Database: FishEnrichr library GO Biological Process 2018
Set type: genes annotated to a Gene Ontology biological process

Genes (51):
- znf770 (zinc finger protein 770)
- prmt2 (protein arginine methyltransferase 2)
- ctr9 (CTR9 component of Paf1/RNA polymerase II complex)
- sox14 (SRY-box transcription factor 14)
- prmt6 (protein arginine methyltransferase 6)
- prmt1 (protein arginine methyltransferase 1)
- bcor (BCL6 corepressor)
- nup133 (nucleoporin 133)
- prmt3 (protein arginine methyltransferase 3)
- si:dkey-172o19
- tcf7l1a (transcription factor 7 like 1a)
- sp5l (Sp5 transcription factor-like)
- apbb1 (amyloid beta precursor protein binding family B member 1)
- vsx1 (visual system homeobox 1 homolog, chx10-like)
- nr6a1b (nuclear receptor subfamily 6, group A, member 1b)
- bcl11ba (BCL11 transcription factor B a)
- bcl11aa (BCL11 transcription factor A a)
- gon4lb (gon-4 like b)
- sox12 (SRY-box transcription factor 12)
- sox2 (SRY-box transcription factor 2)
- snai3 (snail family zinc finger 3)
- sox7 (SRY-box transcription factor 7)
- apbb3 (amyloid beta precursor protein binding family B member 3)
- nfe2 (nuclear factor, erythroid 2)
- tp73 (tumor protein p73)
- nfil3-6 (nuclear factor, interleukin 3 regulated, member 6)
- rfx3 (regulatory factor X, 3 (influences HLA class II expression))
- bcl11ab (BCL11 transcription factor A b)
- si:ch211-89o9
- ripk2 (receptor-interacting serine-threonine kinase 2)
- sox3 (SRY-box transcription factor 3)
- bcl11bb (BCL11 transcription factor B b)
- sox17 (SRY-box transcription factor 17)
- prmt9 (protein arginine methyltransferase 9)
- spty2d1 (SPT2 chromatin protein domain containing 1)
- dpf3 (double PHD fingers 3)
- prmt7 (protein arginine methyltransferase 7)
- si:ch1073-349o24
- prmt5 (protein arginine methyltransferase 5)
- pbx4 (pre-B-cell leukemia transcription factor 4)
- si:dkey-27c15
- snai2 (snail family zinc finger 2)
- nanog (nanog homeobox)
- tcf7l1b (transcription factor 7 like 1b)
- LOC101883779 (uncharacterized LOC101883779)
- zfat (zinc finger and AT hook domain containing)
- LOC103910042 (transcription factor Sox-14)
- nr6a1a (nuclear receptor subfamily 6, group A, member 1a)
- LOC556054
- si:dkey-182i3
- sox18 (SRY-box transcription factor 18)
